Organism: Homo sapiens
Source: ChEA3 tissue library, lymphatic
Content: genes co-expressed with the factor in samples of this tissue

Co-expressed genes (300):
LBP, RTKN, ABCC6, APCS, APOB, SALL1, SDS, ASPG, ITIH4, SERPINA10, NGEF, CPS1, CHRD, SLC16A14, MST1, VTN, PCK1, C2orf72, PAH, GPT, FGB, PCSK1, ALDH8A1, SHROOM1, OR10J6P,
MST1L, HNF1A, FGA, C4A, DEFB1, PGBD5, AGT, ARG1, FGG, CDHR2, SLC27A2, NR1H4, C5, CPN1, SERPINA6, ASL, SDC1, ABCC2, MUC13, CPLX2, GCKR, FNDC4, SDCBP2, HPX, APOC1,
CAMSAP3, SLC43A1, CFB, ABCC6P1, RIDA, MAT1A, MGST1, ATP2B2, SLC67A1-AS, PC, GOT1, GJB1, TGM3, RAP2CP1, RP11-736N17.9, C8A, ACNATP, GC, C4BPB, PAEP, CTB-96E2.2, EPS8L2, SLC33A2, HPD, SLC13A5,
LRG1, SDSL, C8B, MBL2, CA12, APOC2, FAM20C, PRKACA, HGD, PLA2G2A, POR, ADH6, ASS1, APOC4-APOC2, CYP2C18, CYP2E1, MSRB1, GREM2, C4BPA, ITIH2, SCARB1, APOE, CPN2, SERPINA3, ITIH3,
GK, HP, DECR2, MMP15, CREB3L3, GOLT1A, ALDH4A1, RIPPLY1, C4B, FGFR4, MFSD2A, PRAP1, TRMT112P4, CFHR1, TMEM176A, GPX2, STARD10, RP11-959F10.6, A1CF, SLC28A1, VWA1, PLA2G12B, ORM1, ACY1, AKR1C1,
LDHD, TESC, HAO1, RP5-966M1.6, LIPC, ZNF511-PRAP1, ACMSD, ABCG8, HAL, GCNT1P4, CYP4F2, TMT1B, ETFB, DNER, C6, REEP6, RP11-740C1.2, NOL3, METRN, CLRN3, SERPINA1, CYP4F3, HPN, TST, PGLYRP2,
TRIM55, APOA2, ACSM2B, SEPHS2, SEZ6L2, C9, GLS2, SLC67A1, DCDC2, CFHR2, ABCG5, PDE1C, GDA, SERPINF2, PLIN5, DHODH, ECHDC2, CYP4F11, SLCO1B1, ASGR2, F7, HJV, HSD3B7, AKR1C2, HOGA1,
TGFBR3L, MPST, TAT, KAAG1, UGT2B4, ASGR1, F5, OGDHL, ORM2, SLC22A12, AGXT, ALDOB, CES1, ASPHD1, HSD17B6, F12, ANXA9, CYP4F12, KRTAP5-6, PPP1R16A, PXMP2, ERICH5, C8G, SERINC2, GRAMD4,
HKDC1, PROC, CFHR4, MYH4, AMBP, PALM3, AKR1C3, CDIPT, C3P1, SLC25A15, GPT2, RP11-350E12.4, INHBC, CLDN2, SLC22A11, MST1P2, HABP2, SLC17A9, FA2H, FBXL21P, KHK, KNDC1, PBLD, CTD-2139B15.1, LYPD1,
TMEM163, HPR, SMPX, ANGPTL4, SP5, CDHR5, CTH, RP11-248B24.5, ANGPTL3, DOK4, RP4-608O15.3, CCDC177, ABCC6P2, BAAT, CFI, DYDC2, SMUG1P1, ADSS1, USH1C, WDR13, C2, TCEA3, APOA4, TMEM278, SLC5A6,
EFNA2, SLC7A2, UGT3A1, OAT, MYH14, RHOD, SLC35C1, PRODH2, TTYH2, BHMT2, MTND4P19, CRPP1, NAPRT, SPR, GLTPD2, SLC13A3, SGK2, DUSP23, TMEM205, DNAJC22, ECHS1, CDO1, ETNPPL, TTPA, AMDHD1,
TMEM151A, ADAMTS10, APOC4, AC007325.2, ECI1, TPSP2, CHI3L1, TAFA5, HAGH, SLC2A9, QPRT, CA5A, NRBP2, LRRC73, AC005077.14, ARHGEF10L, TMEM161A, MASP2, DACT2, SLC27A4, SLC2A10, LONP1, PPARGC1A, SERPING1, ARSL

Transcription factor: FOXA2 (forkhead box A2)
